# programmed necrotic cell death

Organism: Bos taurus
Source: Gene Ontology annotations
Aspect: biological process
Evidence codes: IEA electronic annotation; ISS sequence or structural similarity

A necrotic cell death process that results from the activation of endogenous cellular processes, such as signaling involving death domain receptors or Toll-like receptors.

Genes annotated directly (3):
- RIPK1 (receptor interacting serine/threonine kinase 1): involved in, IEA
- ATG9A (autophagy related 9A): involved in, IEA; ISS
- RIPK3 (receptor interacting serine/threonine kinase 3): involved in, IEA

Further genes annotated to more specific terms (11):
ALKBH7 CYLD FADD FAS ITPK1 MLKL PGAM5 PPIF TLR3 TNF TRPM7

Identifier: GO:0097300
Synonyms: programmed cell death by necrosis
Parent terms: is a programmed cell death
Child terms with annotated genes: necroptotic process (11); regulation of mitochondrial membrane permeability involved in programmed necrotic cell death (2)
